Organism: Rattus norvegicus
Source: Alliance of Genome Resources disease annotations
Evidence codes: IEA electronic annotation

Associated genes (4):
- RT1-B (RT1 class II, locus B): implicated via orthology, IEA based on HLA-DQB1 (Hsa)
- RT1-Bb (RT1 class II, locus Bb): implicated via orthology, IEA based on HLA-DQB1 (Hsa)
- RT1-Db1 (RT1 class II, locus Db1): implicated via orthology, IEA based on HLA-DRB1 (Hsa)
- RT1-Db2 (RT1 class II, locus Db2): implicated via orthology, IEA based on HLA-DRB1 (Hsa)

Disease: latex allergy
An allergic disease that is triggered by latex.
Identifier: DOID:0060532
Synonyms: latex allergies; Latex Hypersensitivities; Latex Hypersensitivity; Natural Rubber Latex Allergy; Rubber Allergies; Rubber Allergy
Parent terms: is a allergic disease
